# purine nucleoside metabolic process

Organism: Danio rerio
Source: Gene Ontology annotations
Aspect: biological process
Evidence codes: IBA biological aspect of ancestor

The chemical reactions and pathways involving one of a family of organic molecules consisting of a purine base covalently bonded to a sugar ribose (a ribonucleoside) or deoxyribose (a deoxyribonucleoside).

Genes annotated directly (2):
- macrod1 (mono-ADP ribosylhydrolase 1): involved in, IBA
- macrod2 (mono-ADP ribosylhydrolase 2): involved in, IBA

Further genes annotated to more specific terms (16):
ada, ada2a, ada2b, adi1, ahcy, apip, enoph1, mapda, mri1, mtap, nt5c1aa, nt5c1ab, nt5c1bb, pnp6, prtfdc1a, wu:fc97h11

Identifier: GO:0042278
Synonyms: purine nucleoside metabolism
Parent terms: is a nucleoside metabolic process; is a purine-containing compound metabolic process
Child terms with annotated genes: purine nucleoside catabolic process (5); purine nucleoside biosynthetic process (4); purine deoxyribonucleoside metabolic process (1); purine ribonucleoside metabolic process (16)
